# regulation of integrin activation

Organism: Canis lupus familiaris
Source: Gene Ontology annotations
Aspect: biological process
Evidence codes: IEA electronic annotation

Any process that modulates the frequency, rate, or extent of integrin activation.

Genes annotated directly (1):
- FARP2 (FERM, ARH/RhoGEF and pleckstrin domain protein 2): involved in, IEA

Further genes annotated to more specific terms (6):
- PIEZO1 (piezo type mechanosensitive ion channel component 1)
- RASIP1 (Ras interacting protein 1)
- JAM3 (junctional adhesion molecule 3)
- FERMT2 (FERM domain containing kindlin 2)
- SKAP1 (src kinase associated phosphoprotein 1)
- FERMT1 (FERM domain containing kindlin 1)

Identifier: GO:0033623
Synonyms: regulation of integrin complex activation
Parent terms: is a regulation of protein-containing complex assembly
Regulates: regulates integrin activation
Child terms with annotated genes: negative regulation of integrin activation (1); positive regulation of integrin activation (5)
